Organism: Rattus norvegicus
Source: miRDB v6.0
Method: targets predicted by MirTarget, scored from 50 to 100; a score above 80 is most likely real

Predicted targets, score 80 to 90 (84):
- Cap1 (cyclase associated actin cytoskeleton regulatory protein 1)
- Cndp1 (carnosine dipeptidase 1)
- Cmpk2 (cytidine/uridine monophosphate kinase 2)
- Tmem230 (transmembrane protein 230)
- Mgat4a (alpha-1,3-mannosyl-glycoprotein 4-beta-N-acetylglucosaminyltransferase A)
- Gnpda2 (glucosamine-6-phosphate deaminase 2)
- Phax (phosphorylated adaptor for RNA export)
- Zfp36l2 (zinc finger protein 36, C3H type-like 2)
- Slc38a3 (solute carrier family 38, member 3)
- Rit2 (Ras-like without CAAX 2)
- Ube2h (ubiquitin-conjugating enzyme E2H)
- Ube4a (ubiquitination factor E4A)
- Dph6 (diphthamine biosynthesis 6)
- Mex3c (mex-3 RNA binding family member C)
- Kctd13 (potassium channel tetramerization domain containing 13)
- Azin1 (antizyme inhibitor 1)
- Ywhaq (tyrosine 3-monooxygenase/tryptophan 5-monooxygenase activation protein, theta)
- Sec61a1 (SEC61 translocon subunit alpha 1)
- Gkn2 (gastrokine 2)
- Nedd9 (neural precursor cell expressed, developmentally down-regulated 9)
- Gch1 (GTP cyclohydrolase 1)
- Pip4p1 (phosphatidylinositol-4,5-bisphosphate 4-phosphatase 1)
- Scaf11 (SR-related CTD-associated factor 11)
- Qsox2 (quiescin sulfhydryl oxidase 2)
- Tmsb4x (thymosin beta 4, X-linked)
- Tmx1 (thioredoxin-related transmembrane protein 1)
- Mecom (MDS1 and EVI1 complex locus)
- Tnpo2 (transportin 2)
- Tmem243 (transmembrane protein 243)
- Map4k3 (mitogen-activated protein kinase kinase kinase kinase 3)
- Hsp90b1 (heat shock protein 90 beta family member 1)
- Nmbr (neuromedin B receptor)
- Matr3 (matrin 3)
- Tkt (transketolase)
- Pik3c2a (phosphatidylinositol-4-phosphate 3-kinase, catalytic subunit type 2 alpha)
- Mal2 (mal, T-cell differentiation protein 2)
- Fam117b (family with sequence similarity 117, member B)
- Bsn (bassoon (presynaptic cytomatrix protein))
- Slc4a1 (solute carrier family 4 member 1 (Diego blood group))
- Sec63 (SEC63 protein translocation regulator)
- Cd200 (Cd200 molecule)
- Miga2 (mitoguardin 2)
- Usp33 (ubiquitin specific peptidase 33)
- Sec22b (SEC22 homolog B, vesicle trafficking protein)
- Osbpl7 (oxysterol binding protein-like 7)
- Ppp4r2 (protein phosphatase 4, regulatory subunit 2)
- Kat6a (lysine acetyltransferase 6A)
- Akap11 (A-kinase anchoring protein 11)
- Serp1 (stress-associated endoplasmic reticulum protein 1)
- Cnn3 (calponin 3)
- Trappc3 (trafficking protein particle complex subunit 3)
- Myo1e (myosin IE)
- Josd1 (Josephin domain containing 1)
- Smokl3 (sperm motility kinase like 3)
- Zfp40 (zinc finger protein 40)
- Pdik1l (PDLIM1 interacting kinase 1 like)
- Sox17 (SRY-box transcription factor 17)
- Ndrg3 (NDRG family member 3)
- Fn1 (fibronectin 1)
- Yipf4 (Yip1 domain family, member 4)
- Ddx5 (DEAD-box helicase 5)
- Bdnf (brain-derived neurotrophic factor)
- Kank4 (KN motif and ankyrin repeat domains 4)
- Cited2 (Cbp/p300 interacting transactivator with ED-rich tail 2)
- Gclc (glutamate-cysteine ligase, catalytic subunit)
- Mylk (myosin light chain kinase)
- Mtx1 (Metaxin 1)
- Ralgapb (Ral GTPase activating protein non-catalytic subunit beta)
- Atp6v1a (ATPase H+ transporting V1 subunit A)
- Ifit2 (interferon-induced protein with tetratricopeptide repeats 2)
- Hace1 (HECT domain and ankyrin repeat containing, E3 ubiquitin protein ligase 1)
- Sfrp1 (secreted frizzled-related protein 1)
- Shprh (SNF2 histone linker PHD RING helicase)
- Psg29 (pregnancy-specific beta-1-glycoprotein 29)
- Nxt2 (nuclear transport factor 2-like export factor 2)
- Lasp1 (LIM and SH3 protein 1)
- Anxa2 (annexin A2)
- Pdcd10 (programmed cell death 10)
- Stk39 (serine threonine kinase 39)
- Iqcb1 (IQ motif containing B1)
- Eif1ax (eukaryotic translation initiation factor 1A, X-linked)
- Arcn1 (archain 1 coat protein complex I subunit delta)
- Olfml2a (olfactomedin-like 2A)
- Chsy1 (chondroitin sulfate synthase 1)

Predicted targets, score 90 to 100 (64):
Bltp3b, Elf1, Zfp280d, Trim2, Sri, Slc25a25, Edn1, Mmd2, Ywhaz, Frs2, Snx2, Ets1, Ajuba, Kdsr, Mmd, Higd1a, Slc44a1, Fam91a1, Heatr5b, Twf1, Lrch1, Mon2, Nexmif, Tmem178a, Nfatc3,
Sulf1, Tspan4, Ankrd29, Smim14, Srsf1, Crem, Gja1, Cdc14a, Plppr4, Map1a, Helz2, Cebpz, Cdk14, Hnrnpu, Ip6k2, Tppp, Nucleolin, Eva1a, Spcs2, Xpo6, Upf3a, Hmcn1, Cttnbp2nl, Adpgk, Fnip2,
Eif4e, Ss18, Ppib, Tra2b, Fbxo33, Pax3, Hspd1, Wdr48, Glcci1, Clcn3, Tpm3, Hacd3, Rnf145, Slc39a10

Transcript models since retired from RefSeq, score 80 or more (1):
NM_001106467

microRNA: rno-miR-1-3p
